Organism: Caenorhabditis elegans
Source: GTRD 18.06
Method: at least one ChIP-seq meta-cluster of the factor in the promoter, -1000 to +100 bp from the transcription start site

Bound genes (240):
cee-1, cdc-73, F56H11.11, E02H1.1, F36F2.8, Y38H6C.21, F32D8.5, spe-36, rom-4, clik-3, ppcd-1, dpm-3, his-37, cpn-3, pfd-5, set-21, F40F11.3, ndua-5, C34C12.2, unc-9, exos-9, F10E9.7, dhs-1, W09D6.t1, F52D10.8,
micu-3, W09C5.12, dhhc-4, hda-11, pinn-1, exoc-7, melo-2, hot-5, rpl-12, tag-124, prp-19, T28B11.17, mesp-1, ttc-7, H10D18.5, ahsa-1, K07D4.2, ncs-3, cnk-1, F10E9.4, F09E5.18, tag-72, F13A7.14, mib-1, F32D8.13,
dnj-9, gna-1, rpl-3, rpl-37A, rps-26, spd-1, lin-54, rpl-7A, ekl-6, cest-5.1, rbbp-5, W09D6.t2, T23E1.6, ins-39, C07H6.2, W04C9.4, frm-2, ttr-10, sls-2.4, F48A11.4, gly-5, ari-1.4, sco-1, Y38E10A.24, tpp-2,
C08F8.9, rps-23, rpb-11, T04C9.10, F36F2.2, T28B11.18, T23F6.3, elo-1, dip-2, W02H5.2, T28B11.1, R12C12.8, T27B1.7, Y37E3.29, F52D10.2, Y24D9A.9, F56G4.6, F25G6.17, egg-5, cwf-19L1, Y49F6B.2, wrm-1, F10E9.5, spcs-3, sec-61.G,
K12H4.5, dagl-2, lig-4, F29A7.3, bag-1, eif-3.B, lrpr-1, T09F3.4, mrt-2, F26F4.9, F28F9.8, tmem-107, mrps-35, emb-1, B0464.6, fust-1, sls-2.1, nspc-17, F39B2.14, cct-8, rbd-1, W09D6.10, ska-3, pfd-4, Y34D9A.3,
wbp-4, cav-2, ssup-72, W02H5.17, fbxa-90, lron-10, F41E6.7, sas-4, phka-1, Y55F3AR.2, mig-5, ppm-1.G, B0464.9, C50F4.4, 21ur-13444, C01G10.7, Y73B6BL.29, akap-17A, glel-1, efl-1, ced-5, cyn-10, hsp-90, thoc-5, mog-3,
F54E7.11, hcp-6, F28D1.13, smc-3, eel-1, srgp-1, rpa-2, T07F10.3, H03A11.6, intk-1, tasp-1, Y24D9A.10, col-71, F32D8.14, Y50D4C.5, W05B2.8, F01D4.5, Y49F6B.8, ufd-3, Y37E3.20, rps-12, Y38E10A.t1, rsa-2, spig-16, pifk-1A,
Y38E10A.22, C53B4.3, bmy-1, let-630, F09E5.11, cpt-2, acdh-13, C01B10.9, W01G7.4, Y62F5A.12, ddp-1, F25H9.7, K01G5.10, C14F11.33, smu-2, C25A1.1, B0024.11, cept-2, mog-4, R166.2, rsl-24D1, C52B9.14, gly-9, fbxb-58, C11E4.10,
gfm-1, F54E7.10, 21ur-8401, cct-1, T28B11.14, xpo-7, B0035.3, 21ur-6245, F29A7.6, srdf-3, scc-2, bop-1, F10E9.11, C47E8.4, K08F11.7, mppb-1, hpr-9, rpl-35, tufm-2, H41C03.3, mrpl-18, sluh-7, C15C8.6, sup-35, cdc-48.1,
rict-1, C49A9.10, Y48A6C.4, npp-13, sws-1, ints-4, wshc-4, W02H5.11, mtcu-2, H01G02.11, C06A1.9, ldp-1, set-2, eas-1, K10D2.5

Factor: fkh-4 (Forkhead box protein fkh-4)
